ammonium transmembrane transport
Homo sapiens, Gene Ontology annotations

The process in which ammonium is transported across a membrane. Ammonium is the cation NH4+.

Identifier: GO:0072488
Synonyms: ammonium membrane transport
Parent terms: is a transmembrane transport; is a nitrogen compound transport
Child terms with annotated genes: ammonium import across plasma membrane (1)
Aspect: biological process
Evidence codes: IBA biological aspect of ancestor; IDA direct assay; IEA electronic annotation; IGI genetic interaction; IMP mutant phenotype; ISS sequence or structural similarity; TAS traceable author statement

Genes annotated directly (11):
- SLC12A2 (solute carrier family 12 member 2): involved in, IDA PMID:12946942; IDA PMID:18032481
- SLC12A5 (solute carrier family 12 member 5): involved in, IEA
- HCN2 (hyperpolarization activated cyclic nucleotide gated potassium and sodium channel 2): involved in, ISS; IEA
- RHBG (Rh family B glycoprotein): involved in, IDA PMID:15929723; IDA PMID:18032481; IDA PMID:18635543; TAS; 3 more
- RHAG (Rh associated glycoprotein): involved in, IGI with UniProtKB:P40260 PMID:11062476; IDA PMID:11861637; IDA PMID:15856280; IDA PMID:15929723; 10 more
- RHCE (Rh blood group CcEe antigens): involved in, IEA; IBA
- AQP1 (aquaporin 1 (Colton blood group)): involved in, IDA PMID:16574458; IDA PMID:19273840
- RHD (Rh blood group D antigen): involved in, IEA; IBA
- AQP6 (aquaporin 6): involved in, IEA
- AQP8 (aquaporin 8): involved in, IMP PMID:22622463; ISS; IEA
- RHCG (Rh family C glycoprotein): involved in, IGI with UniProtKB:P40260 PMID:11062476; IDA PMID:14761968; IDA PMID:15929723; IDA PMID:16580862; 4 more
